Gene set: DNAJC30
Species: Homo sapiens
Database: Enrichr library BioPlex 2017
Set type: proteins that physically interact with the named protein or belong to its complex
Resource: http://bioplex.hms.harvard.edu/

Genes (10):
SLC9A6 TMED2 NDUFB11 PMEL NDUFV3 DKK3 NDUFS6 CHRNA9 NDUFA7 FGFR2
